Organism: Homo sapiens
Source: Enrichr
Each entry lists genes read from a pathway figure of a published paper.

PMC3843070 F5: CRKL, TNF, RPS3, TAB2, TAB1
PMC3843585 F2: SRC, RHEB, BAD, PTEN, PDK1, MDM2
PMC3844070 F1: STAT1, IFNGR1, IFNGR2, JAK1, JAK2
PMC7294112 F7: GRP, BAD, PLP2, BAX, PTEN
PMC3844829 F2: TNFRSF21, DIABLO, TNFRSF18, FADD, TNFRSF10B, TNFRSF10A
PMC3844829 F3: HRK, BAD, FAS, BAX, IGF1, TNF, BID
PMC3844930 F5: PINK1, RHEB, OPA1, MFN2, BNIP3
PMC3845018 F3: CXCL10, CD4, FAS, TRAF6, HGF, CD28, TNF
PMC3845023 F1: SLC35B2, SLC35B1, BPNT1, PAPSS1, PAPSS2
PMC3845396 F1: CASP9, BAD, PTEN, MTOR, MDM2
PMC3845553 F1: IGF2R, PTEN, IGF1, MTOR, IGF1R
PMC3845556 F1: RHEB, PTEN, IGF1, TSC2, TSC1, IGF2, MTOR
PMC3845579 F1: RHEB, PTEN, TSC2, TSC1, MTOR
PMC3845601 F2: APC, WIF1, LRP6, LRP5, SOST
PMC3847587 F5: IRF1, PSMB8, IFNG, BAX, IRF9, TAP1, TYK2, JAK1
PMC3847898 F1: ATF2, APC, LRP6, LRP5, RAC1
PMC3848550 F2: NEU3, GAL, NEU4, NEU1, NEU2
PMC3848582 F5: NPM1, XRCC5, MRE11, ATM, CDK1, RAD50
PMC3850262 F5: INSR, IRS1, IRS2, ENPP1, AKT1, AKT2
PMC3851681 F1: IL27, EBI3, STAT4, IL12RB2, IL12RB1
PMC3851989 F3: CHAT, NF1, EGFR, SLC18A3, MDM2
PMC3852078 F6: UBC, BDNF, ELAVL1, ESR1, ELAVL2
PMC3853754 F1: PINK1, OPA1, MFN2, MFF, MFN1
PMC3855406 F2: PSD, CD40, LTBR, TRAF6, TRADD, FADD, RELB
PMC3855668 F1: E2F1, MRE11, ATM, BRCA1, RAD50, MDM2
PMC4376865 F4: ASXL2, CRCP, RNF40, RNF20, VEGFB
PMC3856408 F1: AGO4, AGO2, DROSHA, AGO1, DGCR8
PMC3856587 F3: BDNF, MAOA, CRH, AVP, SLC18A2
PMC3856862 F10: IRS1, RHEB, IRS2, IGF1, TSC1, MTOR
PMC3857020 F10: SHH, FGF10, SPRY2, SPRY1, FGFR2
PMC7274160 F4: WNT11, GSK3B, APC, SRF, GRB2
PMC3857155 F1: PLK1, MYC, PTEN, PDK1, MTOR
PMC3857553 F2: IL4, TLR9, TLR7, C2, TLR3
PMC3858190 F4: IL4, CD40, MAVS, JUN, LTA, FADD
PMC3858599 F1: NAMPT, QPRT, NRK, ACMSD, COCH
PMC3859141 F2: ABCA1, EBP, NSDHL, SMO, SCAP, DHCR7, EGFR, LDLR
PMC3860334 F7: RAB34, RAB31, RAB32, RAB15, RAB37, RAB35, RAB14, RAB18
PMC3860372 F1: HDAC4, CRTC2, HNF4A, SIK2, SIK3, SIRT1, SIK1
PMC3860520 F3: MYD88, TBK1, TRAF6, IRF3, IRAK1, TIRAP, TRAF3, IRAK4
PMC3861317 F3: FANCI, SLX4, FANCD2, FANCA, ATM, BRCA1, BRCA2, ATR

Collection: PFOCR Pathways 2023
